Testicular Diseases
Homo sapiens, DisGeNET, all sources

UMLS: C0039584
Class: Disease or Syndrome

Score 0.3 or more (4):
- FASLG (Fas ligand)
- TSC22D3 (TSC22 domain family member 3)
- IGSF1 (immunoglobulin superfamily member 1)
- PPP3CA (protein phosphatase 3 catalytic subunit alpha)

Score below 0.1, mostly text-mined (12):
NR5A1, SRY, GJA1, SOX9, ACTB, FAS, CASP3, ERCC1, ERCC4, ESR2, EPCAM, KEAP1
